Gene list: POU5F1-20526341
Species: Mus musculus
Database: Enrichr library ESCAPE
Study: PMID:20526341
Set type: gene sets from embryonic stem cell studies: binding targets, perturbation responses, interactions and screen hits
Resource: http://www.maayanlab.net/ESCAPE/

Up-regulated or higher (719):
HS.177654, Sohlh2, Zik1, Tbc1d16, Usp37, Gins2, Triml2, Cobl, Gpm6b, Gls2, Cyp2s1, Pcdh18, Zkscan6, Camkv, Zdhhc22, Zfhx2, LOC642559, Fabp6, ZNF425, Ugp2, Dpysl3, Chchd3, Ptprz1, Elp6, Rpf2,
Necab1, Zscan2, Rgs2, Mkrn1, Mrs2, Thy1, Tars1, Ch25h, Dock2, Blcap, Hey1, Igsf5, Hcls1, H4c12, FLJ90231, Gal3st3, Dnmt3b, H2aj, Glipr1l1, Mat2a, Phf5a, Dkc1, St8sia5, LOC441408, Hsd11b2,
Tmem106c, Tox, Lyar, Gap43, Exo1, Tshz3, Epha1, LOC399744, Psme3, Cnmd, Chst13, Foxn3, Kcnq2, Wscd1, Lonp1, Rprml, Herc6, LOC729351, HS.437111, HS.10862, Atp6v0e2, DBC1, Hmgb3, LOC401321, C6ORF126,
Pank2, Ceacam1, Slc15a3, Mrps9, Olfml3, Baiap2l2, Ruvbl1, Rmnd5b, Alg6, Cops7a, Cd52, Pcnx2, FLJ20444, Sema4d, Myh2, Prmt6, Ephx2, C1ORF187, Jarid2, Aig1, Phlpp1, LOC645785, Rida, Pdzd2, Cldn10,
Exosc2, Clybl, Dclk1, Coro1a, Shpk, MGC24103, Imp3, Sp4, Mea1, Bnc2, LOC387820, Mrpl34, HS.445036, HS.57079, MGC3731, OR2A9P, LOC283340, E2f7, MT1G, Lias, Scgb3a2, Rpl36a, Pla2g3, Megf10, LOC645682,
Rtn4ip1, Mycn, Prodh, HS.98330, Azin1, Pld5, Sephs1, Fhdc1, Alg3, Emg1, Fam111a, Zbtb3, Myo5c, Pdzd4, ZNF101, Stox2, HS.582113, Slc30a1, Dpy30, Rps24, C2ORF15, Rnd2, Pfas, Gpr160, Smarca2,
ERVK6, Ccdc24, Cxcl12, Pycr2, Mcm7, Bcl11a, Zfp770, Slc51a, ZNF93, Nup35, Frat2, Mcm3, Dazl, Dscc1, FLJ20674, Htr3a, CES3, C1ORF163, Wdr12, Semg1, Zfp239, Pdcd2l, Kdr, DKFZP564O0823, Hspa4,
Cacng6, Epb41l4b, Btd, Plekhg4, Map4k1, Vcan, Amt, Nat10, MGC61598, FLJ14712, Tmem138, LOC439949, Fancd2, Rcc2, Xrcc3, Pced1b, Ctcfl, Pmel, Haghl, Cdca7l, HS.573434, Rbpj, KIAA0368, Mocs1, LOC400566,
Hnrnpa1, CSAG3B, Wdr74, Kcnd2, Golt1a, Pola2, Katnb1, Snhg4, Nectin1, Atg4c, Tsen2, Sall2, C16ORF75, C8ORF38, LOC205251, Trib1, Arhgap22, Prkar1b, HS.279842, Tmem125, H2ac6, Aldh3a2, Nol6, Fgf15, Rpp25,
MT1H, Ppm1b, Mta3, Sco1, Cyb5d1, Dnajc12, Hmx2, Gcnt2, HS.575696, Aebp2, Cxcl5, Lefty1, L1td1, LOC653441, HS.539280, FLJ22662, Foxd3, Rad51ap1, Pkd1l2, Hmox1, Npy5r, KIAA1906, Apom, Ivd, Stambpl1,
Wdr35, Chgb, Cenpo, Miat, Rps7, St6galnac4, Sh3gl2, Nop56, Ust, C9ORF140, Vsnl1, Mrm2, LOC649970, Oas2, Timm10, Rpa3, Ppan, LOC554206, ZNF649, Pcp4, Ppil1, Mx1, Ppp2r2b, Kcnn2, Ptrh1,
Dido1, Cemip, Cyp4x1, Pitpnc1, Lysmd2, TCL1B, FAM133A, LOC731835, Tom1l1, Mcm2, Chst8, Tmem145, Ddx46, Msc, Snurf, Akap7, Cd24a, H4c8, Plp1, Rnd3, Cd83, MGC4172, Ccl5, Klhdc9, Dppa5a,
Ebpl, Mtpap, Acap1, Ankrd35, LOC606495, Ifit1, Ednrb, Osbpl10, Fgfr4, Gldc, Aurka, POU5F1P1, Nqo2, Ptpn2, Cd19, Ccna1, Plpp3, Tead4, Il17rb, Pole2, HS.554255, C1ORF74, Mthfd1, Nup50, KIAA1553,
LOC441461, Ptges3, Atrip, Xpo1, Rims4, LOC731007, Clec2d, Slc35a5, ZNF696, LOC643272, ZNF525, LOC653907, Eif2b2, Itpk1, Mns1, Nr5a2, Gprc5b, ZNF643, LOC285359, Itfg2, Thbs2, HS.270778, Phb1, Suox, Hemk2,
HS.132141, Casp3, Ddx39a, Pacsin1, MT1X, Tff3, Lck, Lrfn5, Gdf3, Slc30a3, HS.435284, Fxyd5, Kpna6, C6ORF85, MT1E, Pla2g4c, HS.12513, Astn2, Lrat, Gemin6, LOC653297, Mrpl16, C15ORF42, St7, Sorl1,
Lmo4, Itpr2, Hmgn5, Iqsec2, Ago1, Flvcr1, Cenpm, Plaat3, Mad2l2, HS.34558, Utf1, Capn11, Chaf1a, Atp5mc1, Mix23, Slc16a10, Ephx3, Lrrn2, Nrros, Magea4, Susd3, AK3L1, Dnajb6, Icam5, Bcor,
CKMT1B, Tmem177, Rasl11b, Cenpu, Slc39a8, Pimreg, Ifih1, Pak1, Rgn, Slc27a2, Eaf2, Podxl, Lim2, Stk36, Pou5f1, Timm8a1, Hells, Ccp110, HS.568479, Mrm3, FLJ45909, Cbr3, Kcns3, Cpm, Lrrc26,
C10ORF96, Sepsecs, Tex10, Jade1, Pmaip1, Pard6a, Qtrt2, LOC389895, LOC168474, LOC147645, Tmem63a, L2hgdh, Ido1, MGC59937, Cebpz, Aldh7a1, Cd79b, Zfp462, Ung, Atg3, Zdhhc23, Polr3g, Prkcb, MT1F, Rpl6,
Smad7, Cideb, C14ORF138, Trim25, Scg3, Sfrp2, C20ORF160, Gart, HS.290255, Trim54, Polr2d, Phc1, Lama3, Spryd4, HS.574590, Nap1l3, Eno2, Gabrp, Oma1, CKMT1A, Slc4a11, HS.208717, Ca4, Dact1, Acsm3,
Cd320, Blm, H2ac25, C11ORF82, Nmnat3, Polr2l, Sema3a, Orc1, Nfyc, Septin2, Ca14, Sox2, Terf1, ZNF586, Scnn1a, HS.66187, Ubr5, Selenov, C22ORF15, Tfb2m, Mansc1, LOC646817, Smn1, Ifi44, Slc7a2, Slc7a3,
C18ORF56, Tet1, Exosc5, Pak1ip1, Det1, Hk1, Bola2, MGC15763, Fam124b, Sfxn2, Ptcd2, Ifit3, Arl4a, Ago3, Dppa2, Chst4, Pcdh11x, Il23a, RARRES3, Trp53, B3gat1, Pim2, Cdc25a, ZNF721, Syt6,
Poc1a, HS.148659, Lrig1, HS.519644, Traf3ip2, Psma2, Thyn1, Rbpms, Pdcd2, Usp9x, Ercc6l, Ak2, Scamp5, Surf6, C21ORF63, HS.436189, Clcf1, LOC642031, Rnf138, Sec14l5, Rdm1, Coq8a, Slc22a2, Ddx60, Cdca7,
ZNF30, Fcgbp, Timp4, Cpt1a, C1ORF116, Sparcl1, UNQ2541, Nme1, Mcm4, Ddx25, Parp12, Tex14, C9ORF116, Ankrd24, Rtl9, Tnmd, Tpcn2, Trim71, Igsf21, Tpst2, Tmem132d, Ldhd, Pgbd5, Slc52a2, Cnih3,
Nup210, HLA-DPB2, Abhd17b, Nifk, Ahsp, Etv5, LOC389816, Gsdmd, Creld2, Tysnd1, TTC31, Kdm2b, Cytl1, Sh2b3, Cadps2, Wdr4, Hspa9, Gyg1, Klhl3, LOC647415, LOC642946, Isg15, Klhl12, Nmnat2, Bbs4,
C2ORF56, CSAG3A, Mat2b, HS.121070, Gna14, LOC401305, Gpr176, Snrpd1, Ttc29, MTE, Parp1, Abhd12b, LOC730024, Nasp, Uckl1, Tnfrsf8, TRIM22, Acox2, Usp44, Oasl2, Htr7, Psmb8, Mutyh, Mpp1, Diaph2,
Lipa, Ogdhl, Jazf1, LOC219854, HLA-DOA, Slc37a1, HS.129302, Dppa4, HCP5, Mcoln2, Rpusd3, Nek3, IFI6, Grm4, Vav3, Ifit2, Has3, Sntb1, LOC647784, Rflnb, Psmb10, Tmem126a, Arap3, Hsd17b4, Aass,
Tmt1a, Steap2, Klf4, T, CYP2J2, Aifm1, HS.540043, Rasd2, HS.546019, Sema4b, C6ORF117, Sirt5, Echdc1, Nlgn4l, Lrrtm1, Polr2k, Prim1, Tent5b, HS.571502, KIAA0528, Zscan10, Cstf3, Etv4, Fastkd2, ZNF398,
HS.223856, Klrg1, LOC346887, ZNF483, TMSB4Y, Prok2, C14ORF72, FAAH2, Kars1, C13ORF3, FAM80A, Tfap4, Vash2, Nanog, Mdn1, Trerf1, HS.59203, CSAG1, ZNF589, Ghdc, Ovol2, KIAA0859, Mrps16, Sulf1, Wdhd1,
Chek2, Pif1, Dtl, Ugt8a, Mcm5, Prdm14, FLJ12684, D4S234E, Cyb5a, C9ORF135, Chn1, C6ORF189, HSPC111, Iqgap2, C19ORF42, Snrpn, Dut, C19ORF41

Down-regulated or lower (1406):
Hspb1, Vldlr, Cnn3, Dync1i1, Ptprm, Erp27, Sema5a, Mta2, Bcar3, Arhgap10, Arhgap21, LOC387882, Cgn, C14ORF173, Rnase1, Sox15, Plxna2, Kiss1, Mertk, Zfand3, 2900026A02Rik, Rhobtb3, Prkch, Nuak1, Id1, Igfbp4,
Bmf, LOC646100, Adgrg1, Hdgf, Irs1, Arid3a, Ttc3, Epha2, Loxl4, Klf9, Slc25a37, Krt7, Tnnt2, Vamp8, Efhd2, Krt8, Rab5b, Oprl1, Hand1, Sema3f, Itgav, Arl6ip5, Isl1, Ptprf, Trip10,
Meis2, Usp38, Aff3, Barx1, Dlc1, ZNF433, Prex1, Nox4, Tgfbr3, Arhgef3, Nbl1, Rab20, Asb5, Ccdc102a, Cdc42ep3, Ankrd1, SPANXC, Aldh1a3, Reln, APOBEC3F, Prr5, Tceal9, Kcnf1, Sfn, Ppt2,
Efhd1, Lifr, Tjp1, Dlk1, Cbfb, Tle2, Tacstd2, Crim1, Cpne3, Add3, Necap2, Fut8, LOC340598, Ell2, Osr1, Pstpip2, Srpx, HS.560070, HS.24119, Ahnak, Cdk6, Dsc2, C10ORF58, Usp3, Cadm4,
Col1a2, Atp6ap1, Tfpi2, Tmem123, HS.5724, Vim, Abca7, Ier3, Farp1, Arhgef17, Ubash3b, Ypel2, Anxa1, HS.370359, HS.135282, Inppl1, Cyp24a1, Rep15, Arhgdig, Ccdc81, HS.568928, Epb41l2, LOC728473, Tmod1, Pxylp1,
Ark2c, Trpm2, Lamc3, Tnfrsf19, Kdelr3, Zmynd11, Angpt2, RFPL3, Kitl, Npr2, SPANXA2, Klhl22, Syngr1, Slc9a9, Rxra, KIAA0427, Actg1, Lgals3, Fam114a1, MGC42367, Hlx, LOC440978, LOC130074, Cidea, Rin2,
Flnb, Ralb, Csf1r, C10ORF56, Pgf, FLJ11235, Cdc42ep5, LOC441019, Frzb, C19ORF12, C8ORF13, Pmepa1, Afap1l2, HS.348514, Comt, Slc20a2, ANXA8L2, Il1rapl1, Leprot, Cdh11, Maf, Pnma2, HS.537004, Fzr1, Ppp2r2c,
Hhex, Sun2, Tmtc1, Crabp2, BCYRN1, Mamdc2, Tgfb2, Stmn2, Sbspon, Kifap3, Gad1, Nek6, F2rl1, Dcbld1, Mmp9, LOC654103, Timp2, Tuft1, Btbd3, F2r, Rarb, HS.34447, Snx25, FLJ31568, Tnfaip8,
Lbr, MGC16121, Cdrt4, MAP1LC3C, Spock1, Itga5, Pmp22, Cdkn2b, Crip1, Elf1, Eya2, Clcc1, Hspb8, Lims2, Csk, Rnf103, Prkag2, Cuedc1, Gadd45b, Ddhd2, Gata3, HS.554324, Rap1gap, Akap12, Cavin1,
Glrx, Myl7, Rcan2, Tnnt1, Sestd1, Dkk2, Cbln2, Calb2, Casz1, ICHTHYIN, Cldn11, Col4a2, Rab11fip3, ARSD, Thbs1, Foxp4, Slc2a12, MGC70863, Cdk19, MGC52498, Sh3glb1, Fam177a, HS.181245, Cdc42ep1, Map3k1,
Efnb2, Ebi3, Gata4, Rcn1, Rcan1, Lrrc8a, Pdgfrb, Tmtc2, Tank, Tagln, RPL23AP7, C21ORF2, Lbh, Dkk3, Igfbp2, Ager, Epb41l3, Acta2, Birc2, Tmem14a, A4galt, Bnip3, ZNF702, Tspan9, Rab11fip1, Msx2,
Bloc1s6, Tmem41b, Plscr4, Spock2, Fam3c, Vps54, Ccn1, HS.543452, Cd70, Smad3, HS.100261, Pdia5, Rab17, LOC643431, Tmed5, MXRA5, Hbegf, Myo3a, Vwf, Slitrk5, Ddit4, Bmp4, LOC642412, Itgb1bp1, Mrgprf,
Rhoc, Ppm1k, Mamld1, Ncs1, Stk3, Bean1, Tdrd7, Gpr37, Zmiz2, Olfml2a, Msx1, HS.551847, CST1, Cst3, Fzd2, Rasl10a, Ptchd1, Igfbp7, Tmem40, Zfp467, Tcea3, Syt4, Dock7, Rtn4rl1, Mab21l2,
Garin1b, Csnk1d, Map1a, St8sia4, Agap3, Gmpr, Septin4, Unc5a, Atp9a, Fbxo6, Wls, C5ORF25, Mesp1, Cadm1, Rbp1, Nxn, Cers6, Ddr1, FLJ46266, Nrp1, Arhgap28, Stx12, Lepr, Slc35f2, Maoa,
Sh3rf2, Csrnp1, LOC644743, Gpx7, Myh9, LOC730417, Ptgs2, Iqgap1, Itga2, Ctsh, Lsamp, Dennd2a, Dact2, Efna1, Sparc, Gja5, Abtb3, Gpr137c, Ptms, Dab2, Ier5, Tfpi, Mfap2, Kbtbd11, Etnppl,
Pip5k1c, Slc7a14, Fn1, Smad6, Macroh2a2, Picalm, Krt80, Egflam, Fbn2, Layn, Tek, HS.570308, Aplnr, LOC646463, Optn, Thbs3, TP53BP2, Gper1, Cebpd, C20ORF117, ZNF385D, Kif5c, Dlx5, Id2, Twist1,
HS.195389, C1ORF78, Igfbp5, Col1a1, Tuba1a, Hacd2, Apaf1, Slc35b2, Vamp5, Tnc, Agl, St3gal5, Ccnd3, Lpp, AKR1C3, Tmprss13, C1ORF86, Btg2, Rgs20, Nuak2, Slitrk3, Fzd7, LOC647954, Slc3a2, Serinc1,
Hycc2, Hspa2, LOC391045, Anxa3, Slc2a3, Arsb, MMP23B, Ncor2, Jund, Tcerg1l, Rftn2, Lypd1, Mex3c, Arl6ip6, FLJ40504, Smox, Pros1, Khnyn, Diaph3, Prss1, Ctsz, Trh, Nnat, Rab22a, Filip1l,
Odc1, Txnrd1, Npsr1, Cltb, Fstl1, Dusp10, Fndc5, MGC102966, Tspan3, Stim1, MGC13057, Abcc3, Ppl, Ddah2, MGC24039, Loxl1, Coch, Junb, Dnajb2, Cd99, Cask, SLC2A14, Phykpl, C1ORF218, Gdpd5,
Shb, Lrrc3, PC-3, Gdi1, Marcks, Ppp3cc, Lhx1, Elf3, Pcdh20, Cmtm3, Prickle2, Cldn23, Rgl1, Hes2, Klf6, Efnb1, Ripor1, Fst, Lsp1, MMP23A, Plac8, Map1b, TNFRSF10A, Wnk4, Pitpnm1,
Rab11fip5, LOC653778, Col5a2, Slc16a3, Prss35, Lix1l, Itprid2, Me3, Dnajc15, Sipa1l2, Adamts1, Cox7a1, Ccl2, Myl9, Ca2, LOC652683, Prss23, Stk40, Ptprd, Id3, HS.572444, Armc7, Gja4, Magi3, Ehd3,
Fbxo2, TP53AP1, Pkm, Rab32, Twsg1, Ntn4, Camk2n1, Ulk1, Gng11, Fzd8, Myl10, Gab2, Snord13, Grin3b, Cdkn2a, Adarb1, Afap1, Gdf15, Tacc1, Rgs16, Nqo1, Thsd7b, Spsb1, Cited2, HS.575038,
Cthrc1, Mmp11, Myct1, Btbd6, Sh3rf1, Cntfr, Larp7, Zfp608, Tnfaip8l1, Samd4, Pde4b, Ccnd2, LOC644366, Lipg, Cnksr3, HS.551128, Gsc, LOC57228, Lama5, Clec16a, Runx3, Bhlhe40, Timp3, Ticam1, Slc35f5,
Fjx1, Ankrd6, C9ORF61, Foxq1, Ube2q2, Smad5, Ccdc92, Prdm1, S100a4, Rdx, Ext1, Ddit4l, LOC646723, C1qtnf6, C3ORF21, Cdh6, Qpct, Adam19, Hacd1, Gatm, Sox11, Scin, S1pr3, Irf1, Jup,
Foxl2, Bcat1, Gas6, Rasgrp1, Adcy6, Arhgap24, Herpud2, Wars1, Smyd2, Il11, Tnfrsf21, Acox3, C14ORF78, Mxra7, Mmp2, Rasl12, Prkacb, Ackr2, Ndn, Ccnd1, Meis3, Schip1, Ids, LOC401115, Flrt3,
Tnf, Ptger4, Slc12a2, Ctsb, Anxa2, Fxr2, Tsku, Marchf3, Gprc5a, HS.222909, Ntn1, Ttyh3, Trp53inp2, Atp12a, Asxl1, Parp11, KIAA1545, Ankmy2, Mmp14, Efs, Msmo1, Inpp4b, Lrrc2, Cdh24, Cxcr4,
Dio3, Foxc2, HS.175465, Gng10, Map1lc3b, Zeb2, KIAA1683, Olr1, Sdc4, Otx2, Ppme1, Plau, Malt1, Tiparp, Tagln2, FKBP9L, Rp2, Colec12, HLA-DRB4, HS.580577, Gpsm2, Mfap5, Ogfrl1, Krt17, Hnmt,
Krt19, Nfkbiz, Glis3, Akap13, C20ORF82, Piezo1, Zswim5, Spcs3, Sst, Cap2, Slc4a7, Inf2, Mmp15, Alkal1, Ldaf1, Cobll1, AKR1C2, HS.348844, Pxdn, Rasl10b, Zfp521, Nedd9, Herpud1, MT2A, Aktip,
Fzd4, Elf4, Cldn3, Cd44, Spon1, Ano6, Traf4, Sh3gl3, Ppfibp1, Col13a1, HS.564109, Nebl, Amfr, Cog6, Wnt2b, Spag9, Emp1, Runx1, Msi2, Tprg1l, LOC130576, Entpd4, Plod2, Pdgfc, Rbm24,
Srxn1, Plxna1, HS.12876, Slc1a3, Kcnk12, Kdelr2, Mvb12b, Adm, Pomt1, MGC39900, Cyp1b1, Jag1, Rap2a, Ripply3, HS.400256, Fbxo34, Sox18, Grp, HS.489857, Tmem54, Ehd1, Canx, LOC729764, PUNC, HS.369398,
Col4a1, Nfe2, Rps6ka2, Tmem178, Rab6b, Socs3, Slco2a1, Tm4sf1, Ralgds, Dera, Cda, Lrig3, Sh3bgrl3, Pam, Sertad2, Nexn, Cdx1, Sdk2, Arhgdib, Tbc1d9, Antxr1, Gpr161, Ucn2, HS.568777, Actn4,
Mospd1, Dkk4, HS.428133, Amy1, Ass1, Cx3cl1, Commd3, Smarcd3, Tsc22d1, Svil, LOC401720, Selenom, FLJ35258, Caly, Dner, LOC730273, Armcx3, Cfap58, Rras, Nanos3, NBPF10, Sfxn1, Asph, Nod1, Tubb2a,
Tspo, ZNF823, Nfib, Bnipl, Msrb3, Egln1, Rbms1, Nppb, Adgra2, Mgat3, Tnfrsf11b, Eomes, Lamb1, Akt1, Heg1, C12ORF23, Clic6, Bag3, Itgb2, Eml3, Fbxw4, Cep55, Arid5b, Rnf145, Grk5,
Mical2, Lgi1, Cast, Phc2, Pcolce2, Rnf11, Macroh2a1, KIAA1598, Serhl, Serpine2, Cyth1, Rhpn2, Jun, Crot, Wdr1, Col8a1, Pth1r, C2ORF34, Dlgap4, Tafa2, Cflar, Ltb, Nherf1, C1ORF21, Bmp1,
Lyl1, Adap2, Wtip, C3ORF32, Zfp518b, Inpp1, Pfkp, Kcnk1, Elovl2, Igfbp3, Mtmr6, LOC400578, Shank3, Alpk2, Dyrk2, Maged2, AKR1C4, Sh3bgrl2, Ppm1h, Has2, C6ORF129, Klk6, Abhd3, Rusc2, Calcr,
Slc7a7, S100a3, Cgnl1, F3, KIAA0363, Ier5l, Arl2bp, Mgst2, Pcdh7, Nr0b1, C8ORF4, Cyp27a1, Ncoa6, Enpep, Susd1, Dusp4, Mbnl2, Hdac9, Vash1, Senp7, Adamtsl4, Fyn, Ccdc3, C10ORF38, LOC644714,
Zdhhc18, C4ORF23, Chst3, Cdkn1a, Hs6st2, Gas7, Phlda2, Esam, S100a6, Me1, Btg3, Mxra8, S100a16, Map3k8, Nefm, Kcna5, Ror2, Src, Tbc1d2, Castor2, Tanc1, Mixl1, Frmd6, Acta1, Cnn1,
Plaur, Trp53i11, Tubb3, HS.444785, Dpy19l1, Col4a5, Prkd1, Tmsb10, Plxna3, Cdk14, Cd151, Usp46, Prph, Rdh10, S100a11, Tnnc1, Tspan12, Niban2, Tpk1, Lin7b, Nfkbia, Perp, Celf2, Ostf1, Oxtr,
LOC653419, FKSG30, Pdgfb, Dlg5, Nkd1, Lgals1, Ypel5, Mlph, Ccdc126, LOC91461, Cav2, Zmiz1, Icam4, Tmem135, Colgalt2, Sfrp1, Foxs1, Dkk1, Lgals8, Prrg1, LHFP, Amhr2, Slc66a2, Epdr1, Sox9,
Aldh1a1, Snx16, Ivns1abp, Apbb2, Ndrg1, C5ORF30, Map7d1, Csnk1g1, Habp4, Cckbr, S100a13, Gxylt1, Sh3bp4, LOC643319, Cd63, Ptk7, HES4, Dusp5, Sowahc, Kank4, Fbln2, Slc46a3, Mn1, HS.125056, Thra,
Elmo1, Cyp26a1, Trio, Nedd4, Ube2j1, Csrp1, Ces1g, Rspo3, Csmd1, Yrdc, HS.513971, FAM130A1, Ap3b2, Map4k4, Tpm2, Mageb3, Spry2, Camta1, Krt18, Rbms2, C12ORF34, Col7a1, Ctbs, Ccn2, Abhd8,
Map1lc3a, KIAA0895, Mpzl2, Rgs10, St3gal6, Sox17, Irf2bp2, Zc3h12b, Glipr1, Pdlim7, Slc44a2, Cntnap2, KCNK17, Frem1, Mmp7, Pde4d, Tsc22d2, Eef1akmt1, LOC653110, Bgn, Myh11, Syt7, Nt5c2, Rap2c, Nes,
Emilin2, Dennd2b, Adamts9, Gcnt1, Atp2b4, Cpa4, Tfap2a, Il6, Pwwp2b, Col11a1, Srpx2, Cpz, Folr1, Manea, Dach1, Lama1, Palld, Bmp2, Slc40a1, Lrp10, HS.137274, Zfp185, C14ORF135, Prr16, Rap2b,
Actn1, Rtp1, C9ORF19, C17ORF91, Palm, Tbx3, Plac9, HS.543887, Gpc1, Sat1, SPANXB1, Fgfr3, Cxcl14, Ada, HS.79881, Irs2, Rnase4, Nme8, LOC644276, Eef1a2, Stard10, Mfap4, Stat4, Synm, Adora1,
Lemd1, Iah1, Rai1, Rcn3, Plppr1, Nrip1, Ndst1, Nav1, Gpsm1, Dsp, Nrp2, Zmat3, Bin1, Plekha1, Csdc2, Epha4, Sulf2, Apoa2, LOC729919, Mxd4, Galnt18, Pcdhb8, Hs3st3a1, Parva, Chst9,
KIAA1539, C1ORF61, Vgll1, Abtb2, Gata6, Lrrc3b, C1ORF41, Vgll3, Fbln1, Rilpl1, Fbxl2, Foxj2, Pacs1, P3h2, Mid1ip1, HS.570988, LOC440864, Cdh2, Zfp81, Emx1, Homer2, Cpd, Efemp2, Sgsm2, Nabp1, Slc35a3,
Ppp1r13l, Snapc1, Etfrf1, Cth, Rragb, Bcl7c, Cmtm7, Rftn1, Myt1, Birc7, Ndrg4, Pknox2, LOC647169, Pitx1, Hapln1, Lratd2, Atp7b, Ndel1, Ttc13, Tgm2, ZSCAN4, Ccng2, Nkain4, Katnal1, Mllt11,
Cmpk1, Gadd45a, Alcam, Kctd13, Sh2d4a, C20ORF100, Pappa, Rbm20, Slc1a1, Tram2, Clcf1, C1ORF198, Msi1, Fam89b, Fgf18, IL32, Kit, Syt17, HS.371609, Timp1, Dact3, Cald1, C3ORF58, Cst5, Man2b2,
SULT1C4, Myo16, Dusp3, C10ORF114, LOC644760, Tmem185a, Rhob, Pdlim1, Zhx2, Tbc1d20, Zdhhc9, Yaf2, Enc1, Akip1, Wdr86, Trim47, FTHL12, NBPF20, DKFZP761P0423, Tesc, Peg10, Cdkn1c, Actc1, LOC162073, FLJ14213,
Pkp2, B4galt1, Flrt2, Map2, C10ORF47, Cd248, Stx11, Cercam, Igdcc4, Fam110d, L1cam, Anks1b, Cdc50a, Ccdc32, ANXA2P1, Rnf19a, Samd3, Hes1, Moxd1, Foxa2, Vwa1, Rab40b, Pfkfb3, Slitrk4, Edn1,
Myl4, Ackr3, Slc9d1, Clip1, Sh3pxd2a, Fez1, Lzts1, KIAA1128, HS.187578, Matn3, Col18a1, Lpar1, Dusp8, P4ha2, Ptges, Hs3st2, SERHL2, Numb, Etnk1, Pls3, Tgfb1i1, Ptgr1, ODZ3, Furin, Fermt2, SPANXB2,
Fam89a, Cdh13, Pitx2, LOC126767, Dnajb9, Mex3d, Fyttd1, Ace2, Cav1, Rhbdf2, Capn2, C13ORF15, Vasn, NBPF11, Nkx3-2, Lrrc42, Mapk10, Ankdd1a, CTSL2, Ccdc50, Bhlhe22, Lamp2, Tnfsf4, Stc1, Txnip,
Fgf17, Ntng1, Zswim6, AMY1B, Cst6, Setbp1, Foxk1, Jph2, Nrg1, Anln, Ugcg, Atf3, Cdc42ep4, Arl6ip1, Kcng1, Hc, Slc24a3, Myof, LOC400451, Axl, Pcdh10, Ano4, Lims1, Sec31a, C9ORF95,
Krt75, Lmna, Myo1d, Col5a1, Maged1, Abcd1, Wipf1, C21ORF129, Fgf8, Mettl21a, Sertad4, Ntf3, Adgrl2, Crip2, HLA-B, Shisa2, Slit2, Septin10, Foxc1, Fhl3, Dusp1, Tspan7, Gprc5c, Ina, Il13ra1,
Spink1, Cer1, Tmem88, C8ORF58, Svep1, Arsi, Adgrg2, Sez6, Cacna1i, Col9a2, Oaf, HS.574184, Irx3, Epsti1, Bach2, Fam43a, Crlf1, Rassf1, Fxyd6, Nmt2, Plxnb2, Bmpr2, Col4a6, Prnp, APOBEC3G,
Camk2d, HS.191464, Gnas, Mafb, Selenop, Rragd, Tpm1, Pdlim3, DKFZP586H2123, Cygb, Osgin1, Zbtb33, Serpine1, Plce1, Tbl2, Grem1, Pon2, KIAA0247, Amot, ZNF792, Gypc, Cacnb3, Tgfb3, Cpe, Flnc,
Rnf24, KIAA1949
